Plasmodium Enoyl-ACP reductase (Malaria fabI)
Therapeutic Target Database, successful target

Gene: Malaria fabI
Synonyms: fabI; NADH-dependent enoyl-ACP reductase; Enoyl-acyl-carrier protein reductase; Enoyl-acyl carrier reductase; Enoyl-acyl carrier protein reductase; Enoyl-ACP reductase FabI
Class: CH-CH donor oxidoreductase
EC number: EC 1.3.1.9
Function: Catalyzes the reduction of a carbon-carbon double bond in an enoyl moiety that is covalently linked to an acyl carrier protein (ACP). Involved in the elongation cycle of fatty acid which are used in the lipid metabolism and in the biotin biosynthesis.

Drugs by highest clinical status
Approved: Triclosan (binder)
Phase 3: Epigallocatechin gallate (inhibitor)
Investigative: 4-(2,4-dichloro-phenoxy)-2'-methyl-biphenyl-3-ol (inhibitor); 5-chloro-2-(2-chloro-4-hydroxyphenoxy)phenol (inhibitor); 4-(2,4-dichloro-phenoxy)-biphenyl-3-ol (inhibitor); 2-(2,4-dichlorophenoxy)-5-propylphenol (inhibitor); 5-butyl-2-(2,4-dichlorophenoxy)phenol (inhibitor); 4-(2,4-dichlorophenoxy)-4'-methylbiphenyl-3-ol (inhibitor); 2-(2,4-dichlorophenoxy)-5-phenethylphenol (inhibitor); 4-(2,4-dichlorophenoxy)-3'-methylbiphenyl-3-ol (inhibitor); 3-chloro-4-(4-chloro-2-hydroxyphenoxy)benzamide (inhibitor); 2-(2,4-dichlorophenoxy)-5-(2-methylbutyl)phenol (inhibitor); 2-(2,4-dichlorophenoxy)-5-isopentylphenol (inhibitor); 2-(4-chloro-2-hydroxyphenoxy)benzenaminium (inhibitor); 2-(2-((benzylamino)methyl)phenoxy)-5-chlorophenol (inhibitor); 4-(2,4-dichloro-phenoxy)-4'-fluoro-biphenyl-3-ol (inhibitor); 3,7-dihydroxy-flavone (inhibitor); 2-(2,4-dichlorophenoxy)-5-isobutylphenol (inhibitor); 5-benzyl-2-(2,4-dichlorophenoxy)phenol (inhibitor); 2-(2,4-dichlorophenoxy)-5-ethylphenol (inhibitor); 2-(2,4-dichlorophenoxy)-5-methylphenol (inhibitor); 2-(2,4-dichlorophenoxy)-5-(3-phenylpropyl)phenol (inhibitor); 4-(2,4-dichlorophenoxy)-3-hydroxybenzonitrile (inhibitor); 2-(4-amino-2-chlorophenoxy)-5-chlorophenol (inhibitor); 5-chloro-2-(2-chloro-4-nitrophenoxy)phenol (inhibitor); OROIDIN (inhibitor); 4-(2-Thienyl)-1-(4-Methylbenzyl)-1h-Imidazole (inhibitor); BUTEIN (inhibitor); Indole Naphthyridinone (inhibitor); ISORHAMNETIN (inhibitor); Thiolactomycin (inhibitor); GALLOCATECHIN GALLATE (inhibitor); Diazaborines (inhibitor); 3,7,3',4'-TETRAHYDROXYFLAVONE (inhibitor); (-)-CATECHINGALLATE (inhibitor); MORIN (inhibitor); Beta-D-Glucose (inhibitor); Nicotinamide-Adenine-Dinucleotide (inhibitor)
